Organism: Homo sapiens
Source: Alliance of Genome Resources disease annotations
Evidence codes: IAGP association of genotype and phenotype

Associated genes (1):
- USP27X (ubiquitin specific peptidase 27 X-linked): implicated, IAGP

Disease: non-syndromic X-linked intellectual disability 105
A non-syndromic X-linked intellectual disability characterized by borderline to moderate intellectual disability, variable poor or absent speech, and behavioral problems that has material basis in hemizygous mutation in the USP27X gene on chromosome Xp11.23.
Identifier: DOID:0112036
Synonyms: INTELLECTUAL DISABILITY, X-LINKED 105; MRX105; USP27X-RELATED CONDITION; XLID105; X-linked intellectual developmental disorder 105; X-linked mental retardation 105
Parent terms: is a non-syndromic X-linked intellectual disability; is a X-linked recessive disease
